RNAi effector complex
Xenopus laevis, Gene Ontology annotations

Any protein complex that mediates the effects of small interfering RNAs on gene expression. Most known examples contain one or more members of the Argonaute family of proteins.

Identifier: GO:0031332
Parent terms: is a ribonucleoprotein complex
Child terms with annotated genes: RISC complex (8)
Aspect: cellular component
Evidence codes: IEA electronic annotation

Genes annotated directly (2):
- snd1.L (staphylococcal nuclease and tudor domain containing protein 1 L homeolog): part of, IEA
- snd1.S (staphylococcal nuclease and tudor domain containing protein 1 S homeolog): part of, IEA

Further genes annotated to more specific terms (8):
tarbp2.L, ago1.L, ago2.L, tarbp2.S, ago4.L, ago3.L, ago2.S, dhx9.L
